# Basal cells (Airway progenitor cells), Lung

Organism: Homo sapiens
Source: ScType database
Tissue: Lung

Expressed markers (12):
DAPL1, KRT15, HPGD, ABI3BP, GSTM2, ICAM1, RPS18, SDC1, AQP3, KRT5, KRT14, PHLDA3
